Gene list: PMC11003747__SF3_1
Species: Homo sapiens
Database: Harmonizome dataset PFOCR Pathway Figure Associations 2024
Description: I-ASD p-proteome network analysis (Pathway Figure Optical Character Recognition, )
Study: PMC11003747
Link: https://pfocr.wikipathways.org/figures/PMC11003747__SF3_1.html
Set type: pathway
Association: protein-pathway associations extracted from figures in published literature
Measurement: association by literature curation

Genes (16):
- BRD4 (bromodomain containing 4)
- CDK12 (cyclin dependent kinase 12)
- EIF3A (eukaryotic translation initiation factor 3 subunit A)
- MLST8 (MTOR associated protein MLST8)
- NES (nestin)
- PALLD (palladin, cytoskeletal associated protein)
- PRPF40A (pre-mRNA processing factor 40A)
- RBM25 (RNA binding motif protein 25)
- RBMX (RNA binding motif protein X-linked)
- RPS6 (ribosomal protein S6)
- SMARCC1 (SWI/SNF related BAF chromatin remodeling complex subunit C1)
- SOX5 (SRY-box transcription factor 5)
- SRRM2 (serine/arginine repetitive matrix 2)
- THRAP3 (thyroid hormone receptor associated protein 3)
- YBX1 (Y-box binding protein 1)
- ZC3H18 (zinc finger CCCH-type containing 18)
